Organism: Mus musculus
Source: Gene Ontology annotations
Aspect: cellular component
Evidence codes: IDA direct assay; ISO sequence orthology

Genes annotated directly (3):
- Rapgef3 (Rap guanine nucleotide exchange factor (GEF) 3): located in, ISO
- Stx3 (syntaxin 3): located in, IDA (part of retina outer plexiform layer) PMID:24680688
- Slc1a7 (solute carrier family 1 (glutamate transporter), member 7): located in, IDA (part of retinal rod cell; part of retinal cone cell) PMID:16973698

GO term: photoreceptor cell terminal bouton
A specialized region of the axon terminus portion of a photoreceptor cell axon. A photoreceptor cell is a neuron specialized to detect and transduce light.
Identifier: GO:1990796
Parent terms: is a terminal bouton
